# PMC10363146-41598 2023 38681 MOESM1 ESM.pdf-327-NR1H4 NR1H4

Organism: Homo sapiens
Source: Enrichr library Rummagene transcription factors
Set type: gene sets mined from supplementary tables of open-access papers
Resource: https://rummagene.com/

Genes (34):
WDFY2 ZNF462 H6PD PHC2 SPEN LILRA3 MMP14 YEATS2 WDR26 ADAP2 ENTPD7 CSF2RB LILRA2 GON4L DAXX DNAJC10 MSRB3 ODF2 LILRB2 TTLL4 LILRA1 PDLIM1 MKNK1 LILRA4 RALB
DISC1 LILRB5 LILRA6 ADCY3 ZNF267 LILRB1 YY1AP1 MS4A6E MS4A6A

Study: PMC10363146
